ZC3H15 (Homo sapiens): relations recorded in curated interaction databases

ZC3H15 interacts with ABCF2 (BioGRID) [PMID 26344197]; ACE2 (BioGRID) [PMID 36057605]; AGRN (BioGRID) [PMID 29872149]; BCAR1 (IntAct) [PMID 28007913]; BIRC3 (BioGRID) [PMID 30948266]; BRD1 (IntAct/BioGRID) [PMID 27142060, 31753913]; BRD7 (BioGRID) [PMID 30940648]; C8orf33 (IntAct/BioGRID) [PMID 21900206]; CAPZB (BioGRID) [PMID 35271311]; CC2D2A (IntAct/BioGRID) [PMID 26638075]; CCNF (BioGRID) [PMID 36114006]; CCT6A (BioGRID) [PMID 35271311]; CDH1 (BioGRID) [PMID 25468996]; CEP19 (IntAct/BioGRID) [PMID 26638075]; CEP44 (IntAct/BioGRID) [PMID 26638075]; CETN2 (IntAct/BioGRID) [PMID 26638075]; CFTR (IntAct) [PMID 36012204]; CSNK2A1 (IntAct/BioGRID) [PMID 22113938]; CUL3 (BioGRID) [PMID 35563538]; DCTN1 (IntAct/BioGRID) [PMID 26638075]; DDRGK1 (BioGRID) [PMID 32807901]; DDX3X (BioGRID) [PMID 35831314]; DNAJC1 (BioGRID) [PMID 33957083]; DNAJC2 (BioGRID) [PMID 33957083, 35271311]; DRG1 (IntAct/BioGRID) [PMID 15676025, 21516116, 25416956, 26186194, 26344197, 28514442 and 4 more].
ZC3H15 interacts with EFTUD2 (BioGRID) [PMID 28515276]; EIF6 (BioGRID) [PMID 34079125]; ESR1 (IntAct/BioGRID) [PMID 31527615]; ESR2 (BioGRID) [PMID 29509190]; EZR (IntAct/BioGRID) [PMID 29568061]; FAF1 (BioGRID) [PMID 26344197]; FBL (BioGRID) [PMID 34079125]; FTO (BioGRID) [PMID 35831314]; FZR1 (BioGRID) [PMID 33306668]; G3BP2 (BioGRID) [PMID 35271311]; GINS3 (BioGRID) [PMID 26344197]; HEXIM1 (BioGRID) [PMID 29845934]; HMGN5 (BioGRID) [PMID 26344197]; HNF4A (BIND) [PMID 14988562]; HSPA1A (BioGRID) [PMID 32687490]; HSPA1B (BioGRID) [PMID 32687490]; HSPA7 (BioGRID) [PMID 32687490]; IFI16 (BioGRID) [PMID 31665637]; IKBKE (IntAct) [PMID 17353931]; INS (BioGRID) [PMID 32457219]; ISG15 (BioGRID) [PMID 16009940]; JUN (IntAct) [PMID 25609649]; LRRC59 (BioGRID) [PMID 32788342]; LRRK2 (IntAct) [PMID 31046837]; MAPRE1 (BioGRID) [PMID 35271311].
ZC3H15 interacts with MAPT (IntAct) [PMID 35063084]; MED4 (IntAct/BioGRID) [PMID 25281560]; MRPL50 (IntAct/BioGRID) [PMID 26496610]; MTF1 (BioGRID) [PMID 28416769]; MYC (BioGRID) [PMID 35013218]; NAA40 (BioGRID) [PMID 33916271]; NCL (BioGRID) [PMID 27049334]; NFX1 (BioGRID) [PMID 31059266]; NPM1 (BioGRID) [PMID 35271311]; NTRK1 (BioGRID) [PMID 25921289]; OGT (BioGRID) [PMID 32994395]; OTUB1 (IntAct) [PMID 26752685]; PAK4 (IntAct) [PMID 29100370]; PHKG2 (IntAct/BioGRID) [PMID 23455922, 32707033]; PHLPP1 (BioGRID) [PMID 33397691]; PLEKHA4 (BioGRID) [PMID 31091453]; PPIP5K1 (BioGRID) [PMID 22939629]; PPIP5K2 (BioGRID) [PMID 22939629]; PRKN (BioGRID) [PMID 24244333, 35256949, 35509820]; PSPC1 (BioGRID) [PMID 35271311]; PTEN (BioGRID) [PMID 30631154]; RACK1 (BioGRID) [PMID 35271311]; RAF1 (IntAct) [PMID 37045861]; RARA (BioGRID) [PMID 35271311]; RBM42 (BioGRID) [PMID 35271311].
ZC3H15 interacts with RBM8A (BioGRID) [PMID 35271311]; RECQL4 (BioGRID) [PMID 29229926]; RNF2 (BioGRID) [PMID 24457600]; RPS10 (BioGRID) [PMID 35831314]; RPS16 (BioGRID) [PMID 35271311]; RPS20 (BioGRID) [PMID 34079125]; RPS24 (BioGRID) [PMID 34079125]; SNRNP70 (BioGRID) [PMID 29802200]; SQSTM1 (BioGRID) [PMID 33545068]; SRP19 (BioGRID) [PMID 35271311]; SRP68 (BioGRID) [PMID 35271311]; SRP72 (BioGRID) [PMID 35271311]; STAU1 (BioGRID) [PMID 23125841, 30948266, 36232890]; THOC1 (BioGRID) [PMID 22939629]; THOC2 (BioGRID) [PMID 22939629]; THOC3 (BioGRID) [PMID 22939629]; THOC5 (BioGRID) [PMID 22939629]; THOC6 (BioGRID) [PMID 22939629]; THOC7 (BioGRID) [PMID 22939629]; TIPARP (BioGRID) [PMID 35439318]; TM9SF4 (IntAct/BioGRID) [PMID 26496610]; TNNT1 (IntAct/BioGRID) [PMID 21900206]; TP53 (IntAct/BioGRID) [PMID 34591612]; TRAF2 (BioGRID) [PMID 23624947]; TRIM36 (BioGRID) [PMID 34079125].
ZC3H15 interacts with TRIM67 (BioGRID) [PMID 36215168]; TSSK2 (BioGRID) [PMID 22939629]; UFL1 (BioGRID) [PMID 32807901]; UTRN (BioGRID) [PMID 22939629]; WASF1 (BioGRID) [PMID 22939629]; WDR5 (BioGRID) [PMID 33022573]; WDR74 (BioGRID) [PMID 26344197]; XPO1 (BioGRID) [PMID 26673895]; ZCCHC8 (BioGRID) [PMID 22939629]; ZRANB1 (BioGRID) [PMID 35944360].